# TTN (titin)

Organism: Homo sapiens
Source: KEA3, HIPPIE library
Content: binding partners from HIPPIE

Interacting proteins (164):
FN1, ACTN1, MAST2, GABARAP, UBE2I, EXOSC10, HNRNPA2B1, ANXA7, TCAP, SH3RF1, NEO1, STK38L, MYBPC3, ATP5F1D, MAP1LC3B, JPH1, PUF60, CALU, TTN, UBE2A, COPS5, MCRS1, ADAM2, NEB, RNF167,
PIK3R4, ABLIM2, ANKRD23, YWHAZ, PKM, DNAJB5, VAV2, NBR1, DNAJB6, PHGDH, H2BC12L, EGFR, SGCG, SRPK2, CPSF6, H2BC9, MCM2, ANKRD28, DFFA, SYNM, HNRNPDL, SQSTM1, SUN2, ACTN3, SUMO1,
MYOM1, MED26, MED29, MED10, MAPK1, H2BC18, CUL3, KRT8, ESR2, MEPCE, OBSL1, SPEN, H1-2, CHD4, NTRK1, MED19, HNRNPF, HSPE1, ANKRD2, RPL12, CLIP4, HEXIM1, CEP57, CRYAB, OBSCN,
ASH2L, ANK1, ARRB1, CDK2, NEK9, HEY1, AMOT, MYCBP2, HSPB2, HNRNPA1L2, H2BC21, FHL2, TRIM63, ASF1B, HK1, ADRB2, EWSR1, LMNA, BRCA1, FSTL1, CCT6A, DYRK2, CUL2, CUL7, FNDC3B,
TTC3, PARD3, UGP2, OPTN, SCO1, NPM1, KTN1, ITGB1BP2, RAPGEF2, ESR1, YWHAQ, MYBPC1, PYGM, SMURF2, SH3GLB1, CAPN3, SP1, ENO3, FHL1, RYR1, C1QTNF9, PICALM, H1-5, ALB, MYOM2,
ANKRD1, MYBPC2, MYH9, STT3B, RBM3, RSL1D1, IGHG1, MYBPH, GAN, ENO1, CUL4B, DDX56, TSC22D2, VDAC1, H2AC12, TLE3, TAB2, ACTN4, ERP29, SRSF2, MYC, DYSF, TARDBP, FLNA, TRIM55,
HMGA1, ACTA1, KRI1, ITGB5, SF1, ABLIM1, ATP5F1B, MYPN, POMP, ACTN2, HSD17B8, CDH1, LIMS1, NEDD8
